familial hypercholanemia 2
Rattus norvegicus, Rat Genome Database disease ontology annotations

A steroid inherited metabolic disorder characterized by persistently increased plasma levels of conjugated bile salts apparent from infancy that has material basis in homozygous or compound heterozygous mutation in the SLC10A1 gene on chromosome 14q24.

Identifier: DOID:0061182
Synonyms: FHCA2; NTCP deficiency; SLC10A1-RELATED CONDITION
Parent terms: is a autosomal recessive disease; is a Familial Hypercholanemia
Evidence codes: ISO sequence orthology

Genes annotated directly (1):
- Slc10a1 (solute carrier family 10 member 1): ISO from OMIM; ISO from ClinVar PMID:24867799
